# peptidyl-tyrosine phosphorylation

Organism: Caenorhabditis elegans
Source: Gene Ontology annotations
Aspect: biological process
Evidence codes: IDA direct assay; IMP mutant phenotype

The phosphorylation of peptidyl-tyrosine to form peptidyl-O4'-phospho-L-tyrosine.

Genes annotated directly (3):
- ddr-2 (Discoidin domain-containing receptor tyrosine kinase B): involved in, IDA PMID:31371405
- mbk-2 (Dual specificity tyrosine-phosphorylation-regulated kinase mbk-2): involved in, IMP PMID:17869113
- svh-2 (Tyrosine-protein kinase receptor svh-2): involved in, IMP PMID:22388962; IMP PMID:23072806

Identifier: GO:0018108
Parent terms: is a protein phosphorylation
Child terms with annotated genes: peptidyl-tyrosine autophosphorylation (1)
